Organism: Nakaseomyces glabratus CBS 138
Source: Candida Genome Database phenotype annotations

Genes whose perturbation gives this phenotype (4):
- SUR2 (sphingosine hydroxylase): null, haploid, classical genetics PMID:42713239
- CSG2 (mannosylinositol phosphorylceramide synthase regulatory subunit): null, haploid, classical genetics PMID:42713239
- ISC1 (inositol phosphosphingolipid phospholipase): null, haploid, classical genetics PMID:42713239
- MIT1 (Mit1p): null, haploid, classical genetics PMID:42713239

Phenotype: resistance to chemicals: decreased (nystatin)
Parent terms: is a resistance to chemicals: decreased
